# supratentorial primitive neuroectodermal tumor

Organism: Homo sapiens
Source: Harmonizome dataset DISEASES Text-mining Gene-Disease Association Evidence Scores
Set type: disease
Association: gene-disease associations from automated text-mining of biomedical literature
Measurement: association by text-mining

Genes (50):
SLITRK3, SLITRK2, SLITRK4, SLITRK5, SLITRK6, MPRIP, NEUROG2, ERV3-1, FOXJ1, GFAP, SCRT1, EWSR1, SYP, NEUROG1, DMBT1, RASSF1, PPP1R12A, SLITRK1, TP53, ERBB3, ENO2, ASCL1, CD99, MYCL, PAX7,
SOX10, CENPV, FLI1, TWIST1, ID1, CDKN2B, RAG2, MYB, NEUROD1, PAX3, NRG1, ST8SIA2, CDK4, RBFOX3, ERBB4, PMS2, SOX2, EGFR, IDH2, CDK6, IDH1, CCNB1, MYCN, CDKN2A, PDGFRA
